# lymphoid leukemia

Organism: Mus musculus
Source: Rat Genome Database disease ontology annotations
Further genes annotated only to more specific terms: 845
Evidence codes: IAGP association of genotype and phenotype; IDA direct assay; ISO sequence orthology

A leukemia that has material basis in a B-cell or T-cell lineage involving primarily the bone marrow and the peripheral blood.

Genes annotated directly (21):
- Aicda (activation-induced cytidine deaminase): ISO from CTD PMID:23589568
- Bcl2l1 (BCL2-like 1): ISO PMID:21998213
- Cdkn2b (cyclin dependent kinase inhibitor 2B): IDA PMID:10602427
- Clptm1l (CLPTM1-like): ISO from CTD PMID:24292274
- Eng (endoglin): disease progression, ISO PMID:25030442
- Etv6 (ets variant 6): ISO PMID:9539781
- Fcgr2b (Fc receptor, IgG, low affinity IIb): treatment, ISO PMID:20705761
- Fcgr3 (Fc receptor, IgG, low affinity III): treatment, ISO PMID:20705761
- Gsr (glutathione reductase): ISO PMID:8569275
- Gstm1 (glutathione S-transferase, mu 1): susceptibility, ISO PMID:22537952
- Gstp1 (glutathione S-transferase, pi 1): susceptibility, ISO PMID:12010828
- Gstt1 (glutathione S-transferase, theta 1): susceptibility, ISO PMID:22537952
- Ipcef1 (interaction protein for cytohesin exchange factors 1): ISO from CTD PMID:24292274
- Kmt2a (lysine (K)-specific methyltransferase 2A): ISO from CTD PMID:17463288
- Lyl1 (lymphoblastomic leukemia 1): ISO from CTD PMID:3162254
- Mecom (MDS1 and EVI1 complex locus): ISO from CTD PMID:23770046
- Pot1a (protection of telomeres 1A): ISO from CTD PMID:23502782
- Runx1 (runt related transcription factor 1): ISO PMID:9539781
- Tal1 (T cell acute lymphocytic leukemia 1): IAGP from MouseDO
- Tert (telomerase reverse transcriptase): ISO from CTD PMID:24292274
- Vps13a (vacuolar protein sorting 13A): ISO from ClinVar PMID:25741868

Shown not to apply (2):
- Fcgr3 : no association, ISO PMID:15217834
- Fcgr4 (Fc receptor, IgG, low affinity IV): no association, ISO PMID:15217834

Identifier: DOID:1037
Synonyms: lymphoblastic leukaemia; lymphocytic leukaemia; lymphocytic leukemia; lymphocytic leukemias; lymphoid leukemias
Parent terms: is a lymphoma; is a leukemia
Child terms with annotated genes: prolymphocytic leukemia (4); chronic lymphocytic leukemia (673); acute leukemia (271)
